WAY-322979
Homo sapiens, Probes & Drugs

Targets (5):
- AMPC: biochemical pActivity 6.2
- MAOB (monoamine oxidase B): cellular pActivity 4.18
- MAPT (microtubule associated protein tau): biochemical pActivity 4.55
- NPC1 (NPC intracellular cholesterol transporter 1): biochemical pActivity 5.4
- RAB9A (RAB9A, member RAS oncogene family): biochemical pActivity 5.5
